congenital stationary night blindness autosomal dominant 2
Mus musculus, Rat Genome Database disease ontology annotations

A congenital stationary night blindness characterized by autosomal dominant inheritance that has material basis in heterozygous mutation in the PDE6B gene on chromosome 4p16.

Identifier: DOID:0110863
Synonyms: congenital stationary night blindness, Rambusch type; CSNBAD2
Parent terms: is a congenital stationary night blindness; is a autosomal dominant disease
Evidence codes: IAGP association of genotype and phenotype; ISO sequence orthology

Genes annotated directly (2):
- Pde6b (phosphodiesterase 6B, cGMP, rod receptor, beta polypeptide): IAGP from MouseDO; ISO from CTD; ISO from OMIM; 1 more
- Slc24a1 (solute carrier family 24 (sodium/potassium/calcium exchanger), member 1): ISO from ClinVar PMID:25741868
